# EYS

Organism: Homo sapiens
Source: miEAA, miRTarBase mature

microRNAs (5):
- hsa-miR-376a-5p
- hsa-miR-510-3p
- hsa-miR-124-3p
- hsa-miR-4680-5p
- hsa-miR-494-3p
